positive regulation of immune system process
Xenopus tropicalis, Gene Ontology annotations

Any process that activates or increases the frequency, rate, or extent of an immune system process.

Identifier: GO:0002684
Synonyms: up regulation of immune system process; up-regulation of immune system process; upregulation of immune system process
Parent terms: is a regulation of immune system process; is a positive regulation of biological process
Regulates: positively regulates immune system process
Child terms with annotated genes: positive regulation of leukocyte migration (13); positive regulation of leukocyte activation (31); positive regulation of immune effector process (20); positive regulation of immune response (272); positive regulation of hemopoiesis (8)
Aspect: biological process
Further genes annotated only to more specific terms: 309
Evidence codes: IEA electronic annotation

Genes annotated directly (1):
- xrcc6 (X-ray repair complementing defective repair in Chinese hamster cells 6): acts upstream of or within, IEA
